Organism: Homo sapiens
Source: miEAA, NPInter precursor

microRNAs (5):
- hsa-mir-26a-1
- hsa-mir-181d
- hsa-mir-206
- hsa-mir-421
- hsa-mir-181c

microRNA set: ZNF207
